Organism: Homo sapiens
Source: LncTarD

Positively regulated targets (1):
- CDC6 (cell division cycle 6): Breast cancer, ceRNA(miR-215), cell proliferation(+);cell metastasis(+); PMID 30362551

Regulator (lncRNA or gene): lncRNA¿CCDC6
